Rho protein signal transduction
Candida parapsilosis CDC317, Gene Ontology annotations

An intracellular signaling cassette in which a small monomeric GTPase of the Rho subfamily relays a signal.

Identifier: GO:0007266
Synonyms: Rho mediated signal transduction
Parent terms: is a small GTPase-mediated signal transduction
Aspect: biological process
Evidence codes: IEA electronic annotation

Genes annotated directly (3):
- CPAR2_700290 (uncharacterized protein): acts upstream of or within, IEA
- CPAR2_700300 (uncharacterized protein): acts upstream of or within, IEA
- CPAR2_106790 (uncharacterized protein): acts upstream of or within, IEA
